5-aminolevulinate synthase activity
Bos taurus, Gene Ontology annotations

Catalysis of the reaction: glycine + H+ + succinyl-CoA = 5-aminolevulinate + CO2 + CoA.

Identifier: GO:0003870
Parent terms: is a N-succinyltransferase activity
Aspect: molecular function
Evidence codes: IBA biological aspect of ancestor; IEA electronic annotation; ISS sequence or structural similarity

Genes annotated directly (2):
- ALAS1 (5'-aminolevulinate synthase 1): enables, IEA; ISS; IBA
- ALAS2 (5'-aminolevulinate synthase 2): enables, IEA; ISS; IBA
